Organism: Rattus norvegicus
Source: miEAA, GO Annotations indirect mature

microRNAs (5):
rno-miR-335, rno-miR-212-3p, rno-miR-127-3p, rno-miR-132-3p, rno-miR-652-3p

microRNA set: negative regulation of cell-matrix adhesion (GO:0001953)
